Myeloid cell, Aorta
Mus musculus, CellMarker 2.0

Cell Ontology: CL:0000763
Papers: Single-Cell RNA-Seq Reveals the Transcriptional Landscape and Heterogeneity of Aortic Macrophages in Murine Atherosclerosis. Circulation research 2018 (PMID 29545365) | Aortic heterogeneity across segments and under high fat/salt/glucose conditions at the single-cell level. National science review 2020 (PMID 34692110)
Tissue: Aorta
Condition: normal

Marker genes (10):
- Adgre1 (adhesion G protein-coupled receptor E1): single-cell sequencing (PMID 29545365)
- Ccr2 (C-C motif chemokine receptor 2): single-cell sequencing (PMID 29545365)
- Cd14 (CD14 antigen): single-cell sequencing (PMID 29545365)
- Cd163 (CD163 antigen): experiment (PMID 34692110)
- Cd209a (CD209a antigen): single-cell sequencing (PMID 29545365)
- Cd68 (CD68 antigen): experiment (PMID 34692110)
- Csf1r (colony stimulating factor 1 receptor): single-cell sequencing (PMID 29545365)
- Itgax (integrin alpha X): reported as Cd11c; single-cell sequencing (PMID 29545365)
- Lgals3 (lectin, galactose binding, soluble 3): single-cell sequencing (PMID 29545365)
- Ly6c2 (lymphocyte antigen 6 family memberC2): single-cell sequencing (PMID 29545365)
